# protein hexamerization

Organism: Aspergillus nidulans FGSC A4
Source: Gene Ontology annotations
Aspect: biological process
Evidence codes: IEA electronic annotation

The formation of a protein hexamer, a macromolecular structure consisting of six noncovalently associated identical or nonidentical subunits.

Genes annotated directly (1):
- ANIA_07047 (protein-degrading AAA family ATPase MSP1): involved in, IEA

Identifier: GO:0034214
Synonyms: protein hexamer assembly; protein hexamer biosynthesis; protein hexamer biosynthetic process; protein hexamer formation
Parent terms: is a protein complex oligomerization
